CT47A7 (Homo sapiens): relations recorded in curated interaction databases

CT47A7 interacts with CSAG2 (IntAct) [PMID 32761762]; CSAG3 (IntAct) [PMID 32761762].